cellular response to methanol
Danio rerio, Gene Ontology annotations

Any process that results in a change in state or activity of a cell (in terms of movement, secretion, enzyme production, gene expression, etc.) as a result of a methanol stimulus.

Identifier: GO:0071405
Parent terms: is a response to methanol; is a cellular response to alcohol
Aspect: biological process
Evidence codes: IDA direct assay

Genes annotated directly (4):
- entpd1 (ectonucleoside triphosphate diphosphohydrolase 1): acts upstream of or within, IDA PMID:16806813
- entpd2b (ectonucleoside triphosphate diphosphohydrolase 2b): acts upstream of or within, IDA PMID:16806813
- ache (acetylcholinesterase (Yt blood group)): acts upstream of or within, IDA PMID:16806813
- entpd2a.2 (ectonucleoside triphosphate diphosphohydrolase 2a, tandem duplicate 2): acts upstream of or within, IDA PMID:16806813
